Duodenal Ulcer
Homo sapiens, Comparative Toxicogenomics Database

Identifier: MESH:D004381

Marker or mechanism genes (5):
- ABO (ABO, alpha 1-3-N-acetylgalactosaminyltransferase and alpha 1-3-galactosyltransferase): PMID 22387998
- NOS2 (nitric oxide synthase 2): PMID 12481160, 17045617
- PLA2G4A (phospholipase A2 group IVA): PMID 18451993
- PSCA (prostate stem cell antigen): PMID 22387998
- PTGS2 (prostaglandin-endoperoxide synthase 2): PMID 12481160

Therapeutic target genes (1):
- TGFB1 (transforming growth factor beta 1): PMID 12868675
